gga-miR-12256-3p
Gallus gallus, miRDB v6.0

Method: targets predicted by MirTarget, scored from 50 to 100; a score above 80 is most likely real

Predicted targets, score 80 to 90 (67):
- ACSL3 (acyl-CoA synthetase long chain family member 3)
- ADAM22 (ADAM metallopeptidase domain 22)
- AMMECR1L (AMMECR1 like)
- ARNT2 (aryl hydrocarbon receptor nuclear translocator 2)
- ATXN1L (ataxin 1 like)
- B4GALT5 (beta-1,4-galactosyltransferase 5)
- BBOX1 (gamma-butyrobetaine hydroxylase 1)
- C10orf71 (C10orf71 homolog)
- CCDC59 (coiled-coil domain containing 59)
- DENND5A (DENN domain containing 5A)
- EIF3B (eukaryotic translation initiation factor 3 subunit B)
- ELK3 (ELK3, ETS transcription factor)
- FAM53B (family with sequence similarity 53 member B)
- FASN (fatty acid synthase)
- FBXO4 (F-box protein 4)
- FHIP2A (FHF complex subunit HOOK interacting protein 2A)
- GALK2 (galactokinase 2)
- GDPD4 (glycerophosphodiester phosphodiesterase domain containing 2)
- GLIPR1L (GLI pathogenesis-related 1-like)
- GRIN1 (glutamate ionotropic receptor NMDA type subunit 1)
- GRK7 (G protein-coupled receptor kinase 7)
- HLCS (holocarboxylase synthetase)
- HRH1 (histamine receptor H1)
- IFT56 (intraflagellar transport 56)
- INO80 (INO80 complex subunit)
- INO80D (INO80 complex subunit D)
- INSYN2B (inhibitory synaptic factor family member 2B)
- JAKMIP2 (janus kinase and microtubule interacting protein 2)
- KYNU (kynureninase)
- LARGE1 (LARGE xylosyl- and glucuronyltransferase 1)
- LRIG1 (leucine rich repeats and immunoglobulin like domains 1)
- LRP11 (LDL receptor related protein 11)
- MAPK4 (mitogen-activated protein kinase 4)
- MCF2L (MCF.2 cell line derived transforming sequence like)
- MKX (mohawk homeobox)
- MSN (moesin)
- MYH10 (myosin, heavy chain 10, non-muscle)
- NDUFS4 (NADH:ubiquinone oxidoreductase subunit S4)
- NPR3 (natriuretic peptide receptor 3)
- NR2E1 (nuclear receptor subfamily 2 group E member 1)
- NTRK2 (neurotrophic receptor tyrosine kinase 2)
- PAK6 (p21 (RAC1) activated kinase 6)
- PALMD (palmdelphin)
- PFKFB4 (6-phosphofructo-2-kinase/fructose-2,6-biphosphatase 4)
- PHF21A (PHD finger protein 21A)
- PITPNM3 (PITPNM family member 3)
- RIMKLB (ribosomal modification protein rimK like family member B)
- RMDN3 (regulator of microtubule dynamics 3)
- S1PR3 (sphingosine-1-phosphate receptor 3)
- SAMD12 (sterile alpha motif domain containing 12)
- SCPEP1 (serine carboxypeptidase 1)
- SEC61A2 (Sec61 translocon alpha 2 subunit)
- SERF1A (small EDRK-rich factor 1A)
- SFT2D3 (SFT2 domain containing 3)
- SLC28A3 (solute carrier family 28 member 3)
- SP3 (Sp3 transcription factor)
- SSBP2 (single stranded DNA binding protein 2)
- STN1 (STN1, CST complex subunit)
- TCAIM (T-cell activation inhibitor, mitochondrial)
- TMEM271 (transmembrane protein 271)
- TRH (thyrotropin releasing hormone)
- TSTD2 (thiosulfate sulfurtransferase like domain containing 2)
- UHRF1 (ubiquitin like with PHD and ring finger domains 1)
- VSX2 (visual system homeobox 2)
- WHAMM (WAS protein homolog associated with actin, golgi membranes and microtubules)
- WRNIP1 (Werner helicase interacting protein 1)
- YAF2 (YY1 associated factor 2)

Predicted targets, score 90 to 100 (15):
- ANAPC10 (anaphase promoting complex subunit 10)
- CEP295 (centrosomal protein 295)
- CIMIP1 (ciliary microtubule inner protein 1)
- CNP3 (C-type natriuretic peptide 3)
- CRLF2 (cytokine receptor-like factor 2)
- DDRGK1 (DDRGK domain containing 1)
- ERCC6 (ERCC excision repair 6, chromatin remodeling factor)
- FAM26E (family with sequence similarity 26 member E)
- HS3ST5 (heparan sulfate-glucosamine 3-sulfotransferase 5)
- LYPD6B (LY6/PLAUR domain containing 6B)
- MAP3K9 (mitogen-activated protein kinase kinase kinase 9)
- METAP1 (methionyl aminopeptidase 1)
- NARF (nuclear prelamin A recognition factor)
- SH3PXD2A (SH3 and PX domains 2A)
- XKR6 (XK related 6)

Transcript models since retired from RefSeq, score 80 or more (64):
XM_015295126 XM_015290075 XM_004936123 XM_015283846 XM_015277845 XM_004942870 XM_015290072 XM_015277849 XM_015295822 XM_015284690 XM_422156 XM_015277848 XM_015279349 XM_015277853 XM_015281320 XM_015288580 XM_015281495 XM_015290068 XM_004949224 XM_015277854 XM_015295814 XM_004942874 XM_015287355 XM_015296480 XM_015277850
XM_015283076 XM_015277844 XM_004942871 XM_015277842 XM_015279351 XM_015292041 XM_015279095 XM_004943012 XM_418324 XM_015288721 XM_015290073 XM_015295808 XM_015279348 XM_015290069 XM_015280441 XM_015293042 XM_015295800 XM_004938871 XM_015281497 XM_015285687 XM_015277846 XM_015281494 XM_015276873 XM_015284583 XM_004943009
XM_015277847 XM_004949225 XM_004942264 XM_015292700 XM_421655 XM_015290071 XM_015281496 XM_015283054 XM_004943028 XM_015295825 XM_015292784 XM_015295127 XM_004942875 XM_015290074
